PMC5355058-oncotarget-08-12820-s003.xlsx-Exclusive DM genes-N1 X ADE DMPK
Homo sapiens, Enrichr library Rummagene kinases

Study: PMC5355058
Set type: gene sets mined from supplementary tables of open-access papers
Resource: https://rummagene.com/

Genes (904):
A4GALT, AARD, AARS2, ABCA3, ABCF1, ABHD15, ACSF3, ACTL9, ACTRT2, ADAMTS13, ADAMTS17, ADAMTS20, ADAMTS7, ADAMTSL4, ADAP1, ADCY9, ADGRD1, ADORA2A, ADSS1, AFMID, AGFG1, AGRP, AHCYL1, AHRR, AIRE,
AK5, AKAP8L, AKR7A2, AKR7A3, AKR7L, ALDH3B2, ALDH7A1, ALOXE3, ALPG, ALPI, ALPP, ALX1, AMZ1, ANKRD11, ANKRD24, ANO7, ANXA3, AP3D1, APBA2, APBB1IP, APBB2, APC, APLP1, APOA1, APOA4,
APOA5, APRT, ARHGEF16, ARHGEF25, ARL10, ARL6IP5, ARNT, ASB4, ASPSCR1, ATCAY, ATF6B, ATG16L1, ATG5, ATG9B, ATP4B, ATP6V0D1, ATRAID, AXIN2, B3GLCT, BAIAP2, BAX, BBLN, BCAN, BCAR1, BCCIP,
BCL11A, BCL3, BCL6, BIRC7, BLCAP, BMF, BRD9, BRDT, BSCL2, BTBD2, C1QC, C1QTNF1, C1QTNF5, C1QTNF9, C1QTNF9B, C3, CA5A, CACNA1E, CACNA1G, CACNG7, CAD, CALHM1, CALML5, CANT1, CARD14,
CARNS1, CARTPT, CATSPERT, CBFA2T3, CBR4, CBY2, CBY3, CCDC13, CCDC154, CCDC28B, CCDC40, CCDC42, CCDC81, CCDC88B, CCK, CCKBR, CCP110, CCT4, CD14, CD160, CD1D, CD4, CD46, CD7, CD81,
CDCA3, CDCA5, CDH15, CDH24, CDK2AP2, CDK5R2, CDKN2C, CELF1, CEND1, CEP20, CFAP43, CFAP74, CFAP90, CGB1, CGB2, CGB3, CGB5, CGB7, CGB8, CHADL, CHGA, CHKB, CHMP4C, CHODL, CHPF,
CHRD, CHRM4, CHST12, CHST15, CILP2, CKLF, CLDN7, CLEC11A, CLP1, CNP, CNTN2, CNTN5, COASY, COL19A1, COL6A2, COL7A1, COL9A2, COMMD5, COPS9, COX6A2, COX8C, CPLX2, CPT1B, CPZ, CRELD1,
CRH, CRIP2, CRTC1, CRYAA, CRYGD, CRYGN, CSGALNACT1, CST6, CTF1, CTIF, CTNNBIP1, CYB561, CYP11A1, CYP2D6, CYP2D7, CYP2E1, CYP8B1, DAP3, DCTN2, DDI1, DDRGK1, DDX21, DDX25, DDX4, DEFB124,
DENND1B, DERA, DERL1, DGKA, DGKQ, DHCR24, DHH, DHX58, DIP2C, DLEU7, DLG4, DLGAP2, DLX3, DMRTB1, DMRTC2, DNA2, DNAH17, DNAI1, DNAI4, DNAJB1, DNAJB2, DOCK2, DOHH, DOK3, DPPA5,
DRAXIN, DRD1, DUSP14, DUSP26, DXO, DYNLRB1, E2F6, ECE2, EEF1A2, EFCAB10, EGFL7, EHMT2, EIF2AK4, EIF2B1, EIF3F, EIF3G, EIF4E2, EIPR1, ELK3, ELOA, EML2, ENPP7, EP400, EPHA7, EPHA8,
ERBB2, ERC2, ESPN, ESPNL, ESRRB, ESS2, ETNK1, EVI5L, EVL, EVX2, EXOC1, F10, FAAP20, FAM170B, FAM193B, FAM20B, FAM219A, FAM43A, FAM53A, FAM90A1, FAM90A10, FAM90A12, FAM90A13, FAM90A14, FAM90A15,
FAM90A16, FAM90A17, FAM90A18, FAM90A19, FAM90A20, FAM90A22, FAM90A23, FAM90A24, FAM90A26, FAM90A27P, FAM90A2P, FAM90A5, FAM90A7, FAM90A8, FAM90A9, FASTKD4, FASTKD5, FBXL15, FBXO21, FBXO24, FCHO1, FCMR, FCRLB, FERD3L, FFAR1,
FGF21, FGF6, FHIT, FKBP2, FKBPL, FLNC, FLT1, FLT3, FMN2, FNDC11, FOXD3, FOXH1, FOXI1, FOXR1, FOXS1, FSCN2, FSD1, FSTL4, FURIN, FUT1, G6PC3, GAA, GAB1, GABRD, GAK,
GALE, GALNS, GALNT18, GARIN5B, GASK1A, GCDH, GCSH, GDE1, GFRA4, GGT1, GGT2P, GGT3P, GGTLC1, GGTLC2, GGTLC3, GIPC2, GJD3, GLI2, GLIS2, GLRA1, GLRA3, GMCL1, GMCL2, GNG13, GNG3,
GON4L, GPATCH2L, GPC1, GPR12, GPR149, GPR162, GPR45, GPX7, GRAMD2B, GRAMD4, GRHL3, GRIK5, GRIN3A, GRM4, GSE1, GSTO2, GTF2H3, GZMM, HAPLN3, HBZ, HCRT, HDAC11, HDAC3, HDGFL3, HEPACAM,
HERC6, HEY2, HGFAC, HK3, HLA-DQB1, HLA-DQB2, HOMER1, HOXA7, HOXB6, HOXB7, HOXB8, HOXC11, HOXC12, HPCA, HSBP1, HSD17B4, HSPA12B, HTR1B, HTR5A, HYDIN, IFNL1, IFNL2, IFNL3, IFT52, IGF2R,
IGFBP1, IGFBP2, IGFN1, IHO1, IL12B, IMMT, ING5, INS, INSL3, IQCC, IQCE, IQUB, IRAK3, IRF5, IRGC, ISG20L2, ITGBL1, JTB, KATNAL2, KCNA2, KCNAB2, KCNB1, KCNC1, KCNC2, KCNF1,
KCNG1, KCNH1, KCNK2, KCNK3, KCNK7, KCNN3, KCNS2, KCNT1, KCTD11, KCTD17, KDR, KHDC1, KHDC1L, KIF16B, KIF1A, KIF3A, KIF5A, KIF7, KIRREL2, KIZ, KLHL1, KLHL30, KLHL36, KLK10, KNDC1,
KPNA1, KRT18, KRT27, KRT28, L1TD1, L3MBTL1, LAMP5, LAMTOR5, LARP4, LCN8, LDHA, LDLR, LFNG, LHB, LIF, LIN28A, LMF1, LMTK1, LMTK3, LRBA, LRCH1, LRFN4, LRP5, LRR1, LRRC2,
LRRC7, LRRC71, LRRCC1, LRRN2, LSM12, LSP1, LTB, LTBP3, LTN1, LUC7L3, LY6G6C, LYN, LYPD4, MAB21L2, MAD1L1, MAD2L2, MAG, MAMSTR, MAP1B, MAP9, MAPK15, MAST1, MCAM, MCC, MCEMP1,
MCF2L, MED9, MEFV, MEGF6, MEIS2, MEIS3, MEIS3P1, MEIS3P2, MEN1, METTL25B, MFAP1, MFAP2, MFRP, MGAT3, MIA, MIER1, MINDY4, MIPEP, MLLT6, MMP17, MMP21, MORF4L1, MOSPD3, MRPL4, MRPS30,
MSANTD1, MST1R, MTARC1, MTFMT, MTUS2, MUCL3, MYH10, MYH7, MYL7, MYO19, MYOZ3, MYT1, MZF1, NACC1, NANOS2, NCOR2, NDUFAF1, NECAP2, NEDD1, NEFH, NEK2, NEK3, NEK7, NELL2, NEU4,
NHLH1, NHLRC1, NHP2, NIBAN1, NIFK, NIPSNAP1, NKAPL, NLRC3, NLRP4, NMB, NME1-NME2, NME2, NME2P1, NMRK2, NNAT, NODAL, NOL4, NOXO1, NPR1, NPTX1, NR1D1, NR2C2AP, NR2E3, NR3C1, NRBF2,
NRTN, NSFL1C, NT5C1A, NUDT14, NXN, NXNL1, NYAP2, OBSL1, OCEL1, ODAD1, ODAD2, ODAD4, OLFML2B, ONECUT3, OPRD1, OTOP2, P2RX5, P4HB, PABPC4, PABPN1L, PAFAH1B1, PAK1IP1, PALM, PAMR1, PAPOLB,
PAQR8, PARD6G, PARP4, PAX2, PAXBP1, PC, PCDH9, PCDHB4, PCDHGC5, PCGF3, PCNX3, PCOLCE, PDE11A, PDE4A, PDE6G, PDLIM2, PDLIM4, PDRG1, PECR, PER2, PERM1, PFDN6, PFKFB2, PGAP3, PHACTR1,
PHAX, PHF14, PICK1, PIEZO2, PIGW, PITPNM1, PKP1, PLAAT5, PLAC9, PLCB1, PLEKHA4, PLEKHG3, PLEKHG5, PLEKHH3, PLPP2, PLPPR3, PNKD, PNMA1, PNMT, POLR2L, PPFIA2, PPFIBP2, PPM1A, PPP1CC, PPP2CB,
PRELID3B, PRF1, PRKCA, PRKCZ, PRPF3, PRR16, PRR35, PRSS27, PRSS50, PRTN3, PSMB8, PTBP1, PTCHD3, PTK2B, PTK6, PTPN6, PTPRF, PTPRN, PTPRS, PTX4, PUS3, PYM1, PYROXD1, RAB37, RAB40A,
RAB40AL, RAB40B, RAB40C, RAD18, RASAL1, RASGEF1A, RASGRP2, RASL10A, RB1, RBM17, RBM46, RBM5, RBP3, RBP7, RBPMS2, RECQL5, REEP6, RELA, RELL2, RESP18, RETN, RFC4, RFLNA, RFLNB, RFTN1,
RGL2, RIMS3, RLF, RP1L1, RPAP1, RPH3AL, RPL17, RPS15, RPS18, RPS2, RPS6KL1, RRP12, RTP1, RTP2, RWDD2B, S1PR4, SACM1L, SAMD11, SCN4A, SCUBE3, SDHAF4, SEC13, SEC23B, SERTAD4, SGPP2,
SH3BP5, SHISA3, SINHCAF, SIRT6, SLC22A16, SLC22A17, SLC25A20, SLC25A33, SLC27A6, SLC2A5, SLC37A4, SLC38A3, SLC41A3, SLC43A2, SLC45A1, SLC49A3, SLC5A7, SLC68A1, SLC6A18, SLC6A19, SLC9A3, SLFN11, SLFN13, SLIT1, SLURP1,
SMAD2, SMIM11, SMPDL3A, SMYD3, SMYD5, SNAP25, SNRPC, SORL1, SPATA13, SPATA21, SPEM1, SPHK1, SPHKAP, SPO11, SREBF1, SRPK2, SRRM4, SRRT, SST, SSTR2, ST8SIA3, STAC, STAU2, STK32C, STMN2,
SVEP1, SYNGR1, SYT11, SYT16, TACR3, TARS3, TAS1R3, TASOR, TBC1D5, TBL3, TCEA2, TCP11, TEKT2, TENT4A, TEX264, TEX29, TF, TH, THBS2, THRA, TK1, TK2, TKTL2, TMBIM1, TMC6,
TMC8, TMEM121B, TMEM125, TMEM151B, TMEM169, TMEM175, TMEM179, TMEM215, TMEM216, TMEM242, TMEM63C, TMEM95, TMOD3, TNFRSF18, TNFRSF19, TNFRSF25, TNFRSF4, TNNT3, TOR1AIP2, TP53I13, TPCN2, TPM4, TPO, TPSG1, TRABD,
TRAPPC12, TRAPPC5, TRIL, TRIM17, TRIM26, TRIM27, TRIM42, TRIM61, TRPM5, TRPM6, TRPV3, TSPAN4, TSSC4, TSSK2, TTBK1, TTC9B, TTLL8, TUBA4A, TUBGCP2, TVP23A, TVP23B, TVP23C, TVP23C-CDRT4, UBE2H, UBOX5,
UCHL1, UFSP1, UNC13A, UNC5A, UNC79, UNK, UPF2, UQCC4, UROS, USH1G, USP42, USP5, VAMP1, VAPA, VGF, VHL, VWA5B2, WARS2, WASF3, WBP2NL, WDR73, WDR76, WHR1, WHRN, WNT3A,
WNT7A, WSCD2, YOD1, YY1AP1, ZAP70, ZBTB11, ZBTB32, ZBTB46, ZC3H14, ZC3H3, ZDBF2, ZDHHC14, ZDHHC22, ZFAND2B, ZFPL1, ZFYVE28, ZGPAT, ZKSCAN1, ZNF121, ZNF486, ZNF503, ZNF506, ZNF511, ZNF574, ZNF641,
ZNF679, ZNF722, ZNF735, ZNF790
